Set: streptococcal
Species: Homo sapiens
Database: Harmonizome dataset GeneRIF Biological Term Annotations
Set type: biological term
Association: gene-biological term associations from literature-supported statements describing functions of genes
Measurement: association by literature curation

Genes (24):
- AHCY (adenosylhomocysteinase)
- C4BPB (complement component 4 binding protein beta)
- CAMP (cathelicidin antimicrobial peptide)
- CD46 (CD46 molecule)
- CFH (complement factor H)
- CFHR1 (complement factor H related 1)
- FAS (Fas cell surface death receptor)
- FN1 (fibronectin 1)
- GP1BA (glycoprotein Ib platelet subunit alpha)
- HLA-DRB1 (major histocompatibility complex, class II, DR beta 1)
- IFNG (interferon gamma)
- IL18 (interleukin 18)
- ILK (integrin linked kinase)
- ITGAV (integrin subunit alpha V)
- LYZ (lysozyme)
- MAPK14 (mitogen-activated protein kinase 14)
- MMP2 (matrix metallopeptidase 2)
- MMP9 (matrix metallopeptidase 9)
- NOD2 (nucleotide binding oligomerization domain containing 2)
- PLAUR (plasminogen activator, urokinase receptor)
- PLG (plasminogen)
- PTK2B (protein tyrosine kinase 2 beta)
- SIGLEC5 (sialic acid binding Ig like lectin 5)
- SLPI (secretory leukocyte peptidase inhibitor)
